Organism: Homo sapiens
Source: Harmonizome dataset DisGeNET Gene-Disease Associations
Set type: disease
Association: gene-disease associations curated from genetic association studies
Measurement: genetic association by data aggregation from genome-wide association and other genetic association studies

Genes (59):
IL21 TLR4 FUT4 PARK7 CCR5 CCL2 HIF1A DEFB4A HERPUD1 DEFB1 IL4 MMP9 IL10 SNAP25 TNFSF12-TNFSF13 FGF2 TERT CD38 IL6 MMP2 IL1RN TNF TLR2 IL17A TNFSF11
CD14 IL22 CALR WNT5A MPO DKK2 MMP8 FN1 MTG1 CAD SPP1 TNFRSF11B SOST PPIA TGFB1 BRINP3 TIMP2 DEFB4B CD68 VEGFA IL1R1 SFRP1 IL23A CSF1 IL34
IL1A CD44 IL1B MIP OLR1 CPA1 TNFSF12 CXCR3 CXCL8

Gene list: Peri-Implantitis
Link: https://www.disgenet.org/browser/0/1/0/C2936258
